Organism: Rattus norvegicus
Source: miEAA, GO Annotations indirect mature

microRNAs (1):
rno-miR-1-3p

microRNA set: cell communication by electrical coupling (GO:0010644)
